Abnormal inflammatory response
Homo sapiens, Human Phenotype Ontology gene annotations

Any anomaly of the inflammatory response, a response to injury or infection characterized by local vasodilation, extravasation of plasma into intercellular spaces and accumulation of white blood cells and macrophages.

Identifier: HP:0012647
Parent terms: is a Abnormality of immune system physiology
Child terms with annotated genes: Increased inflammatory response (1384)
Further genes annotated only to more specific terms: 1382

Genes with this phenotype in their diseases (2):
- NOD2 (nucleotide binding oligomerization domain containing 2): Blau syndrome (ORPHA:90340, very frequent)
- LPIN2 (lipin 2): Majeed syndrome (ORPHA:77297, very frequent)
